Organism: Homo sapiens
Source: MSigDB 2026.2.Hs, GO biological process

Members (190):
BIN1, DRG1, OR6A2, VCP, PFN1, FNIP2, LATS1, PIEZO1, MAP1B, TNF, WASHC2C, CDH5, RACK1, TPPP, MAPK8, LGALS3, BAIAP2L2, OCLN, GBP2, CDC42EP3, GBP5, P2RX7, DAB2IP, SNCA, C15orf62,
CCL21, BRK1, NRG1, PLEK, AMBRA1, HDAC6, ANKRD53, TLR4, CLU, MED25, GNL3L, CDC42EP4, MPP7, BAG4, SUB1, BMF, TAL1, TIRAP, CD36, FCHSD1, CDC42EP2, HCK, CCL26, HSPA1B, ADCY7,
RHOC, PSRC1, ALOX15, SKAP1, SNX9, CXCL13, CRBN, IL5, STXBP1, PSMC6, ARL2, CASR, CTTN, DDX3X, FERMT1, SLF2, CRACD, CAND1, TERF1, TPPP3, TLR6, ISG15, CAV3, BCL2L11, HSP90AA1,
FNIP1, SH3GLB1, BAIAP2, CDC42EP1, CASP1, MARK4, CDC42EP5, TRABD2A, MAVS, PTPN22, SRC, BRCC3, SPIDR, MAPT, PDE4DIP, NAV3, TGFB1, DCTN1, SLAIN1, FCHSD2, PRKCE, MMP3, AJUBA, CDH17, DHX33,
VASP, HRK, CDK5RAP2, BID, BAIAP2L1, TPPP2, CLEC7A, MECP2, NCK2, NEK7, BIK, ICE1, LMOD2, PAK1, SUMO1, CARMIL1, STUB1, PINK1, ABCA1, TRIM65, EVL, UNC13B, P2RY12, LMOD1, AKAP9,
GIT1, PPP2CA, MAPRE1, SLF1, RPS3, LATS2, CREB1, CSF2, TFRC, BTK, SLAIN2, KCNK6, VEGFA, NUMA1, TTBK1, PFN2, MMP1, ABCA3, PARK7, PRKD1, NCKAP1, PLCG2, NCK1, ZDHHC5, CLIP1,
ZDHHC1, TOGARAM1, STMP1, USP50, ARF6, BAK1, MYD88, CCL24, CCL11, SYK, TRABD2B, BAX, BBC3, SKA1, CSF3, RAP1B, ATM, HIP1R, NCKAP1L, GSK3B, TLR9, PTK2B, ATR, CARMIL2, GNAS,
CLASP1, RASIP1, CDK5R1, FER, MARCHF5, PYCARD, CCR7, FSCN1, FERMT2, EIF4G1, FES, HSPA1A, CKAP5, TENM1, TP53

Gene set: GOBP_POSITIVE_REGULATION_OF_PROTEIN_CONTAINING_COMPLEX_ASSEMBLY
positive regulation of protein-containing complex assembly
Exact source: GO:0031334
